Organism: Homo sapiens
Source: ChEA3, GTEx co-expression library
Content: the 300 genes whose expression follows the factor's most closely across GTEx samples

Co-expressed genes (300):
MRTFA, LRP10, ZYX, ZNF410, TPD52L2, B3GALT4, MAPK7, TSEN34, COX16, BCORL1, PDK3, KAT5, CAP1, RAB35, LTAP1, ZNF746, PTGR2, VASP, SNAPC2, ZNF324, WASF2, IRF2BPL, ZNF687, AP5B1, PLP2,
CTDP1, TFE3, HACD4, WDR1, TRIM39, CBL, SF3B4, TSPAN2, CHIC2, NDEL1, NHSL2, RARA-AS1, SLC10A3, G6PD, ESS2, BIN3, MOB2, CHFR, SETD1B, BIVM, UNC45A, EPHA1-AS1, MICU2, PHF13, GMEB2,
TLE3, PHF23, STARD7, B3GNT8, GNB2, RNF24, MAP3K3, NUDT12, PHF21A, CC2D2B, SNIP1, ZSWIM8-AS1, ATOSB, PPM1M, YPEL5, ECI2, TBL1X, B9D2, MTF1, AK3, CNN2, TES, NDUFB5, GATD3, PPP1R18,
ZNF680, ATG7, ZNF398, SHISA5, RARA, GLIPR2, MRPS28, NDST2, C5AR2, TOP3A, MXD3, C3orf62, TMEM14B, SPATA2L, SAMD4B, USB1, S100A11, MTX1, CIDEB, XPO6, CHST15, CNTNAP3, MLLT1, ACTN1, THOC5,
IGHMBP2, APOBEC3A, NDUFAF6, PLK3, MRPS18B, ZDHHC18, REM2, PLA2G12A, FNBP1L, MYADM, IMPDH1, TNRC18, FAM157A, CDC42SE1, RASGRP4, NLRP12, IL4R, GFM1, PANK2, RIN3, MAPK14, KDM6B, HPSE, RAB32, HMG20A,
PEAK3, MRPL48, HS1BP3, BLOC1S3, TNFRSF10C, VDAC1, TLN1, DUSP18, GRK6, ING1, MTUS1, CAPZB, SLC12A9, TIMM21, RWDD3, ELL, LAT, ANKRD13D, RNF149, AXIN1, SLC25A46, FPR1, C6orf47, EFHD2, MRS2,
PIAS1, PRMT2IP, NRM, SIRPB2, CPPED1, FLOT2, TMUB2, ZNF394, ACADM, NDUFV1, MTIF2, TBC1D25, ARPC4, SERTAD3, FUT7, LILRB3, IL17RA, RNF25, DBNL, VSIR, VIM-AS1, TREML2, ACBD5, INE1, ERF,
LYRM7, SHKBP1, NCF2, C3orf86P, MR1, MRPL50, MAK, CSF3R, LIN37, LBR, MPC1, FPR2, MRPS33, ALPK1, MYD88, SMIM20, ZNF319, IFITM2, MAML3, FRAT2, ZNF316, CACNA1H, ZNF230, FCGR2A, RSAD1,
ELF4, SIRPB1, NME8, TLR5, NCF4-AS1, SAP30, GPR141, EFCAB8, PYGL, NFAM1, NFE2, ZNF467, C16orf54, PTAFR, HRH2, HCK, CEACAM4, RNF216-IT1, SECTM1, ARL11, NSUN7, CXCR1, CXCR2, TMEM91, LMOD1,
CLNS1A, CDA, LILRA2, TLR8, SCARB2, RAB3D, CKLF, SELPLG, PGS1, C19orf38, SPI1, ZNF195, RASSF3, CSF2RA, SIGLEC9, RAB43, WWP1, PELATON, MBOAT7, FRAT1, IGSF6, GCSH, LIPN, MRPL19, ZNF302,
NAIP, S1PR4, PIRAT1, ABTB1, RGS19, CBR4, IMMP1L, PBX2, PROSER3, ADGRE2, NDUFS3, PGM2, SLC45A4, COQ5, SAR1B, MYO1F, SIGLEC5, RIC8A, CLEC4A, MSRB1, DHRS13, S100A9, KCNH7, MIX23, IL18RAP,
KCNMB1, LINC00937, DYNLT1, PTCD3, PNPT1, MEFV, LILRA6, ADGRG3, UQCRQ, NXT1, RGL4, ZBTB45, LDHD, DOK3, PLEKHO1, RIT1, PGD, BOLA3, RNASEL, RHOG, TREML3P, SMIM30, DHX34, MANSC1, BRPF1

Transcription factor: MNT (MAX network transcriptional repressor)
